Gene list: Primary angle-closure glaucoma
Species: Homo sapiens
Database: Enrichr library PheWeb 2019
Set type: genes mapped to variants associated with a trait
Resource: http://pheweb.sph.umich.edu/

Genes (19):
PROSER2, MGAT5, SIK1, CYP4A22, MSX1, ADGRL3, CDH13, ATP8A2, KMT5C, SPSB4, CNTNAP4, DDHD1, ZNF354B, CWC27, CACNB4, RNF144B, DROSHA, CXCL13, UPF2
